Organism: Homo sapiens
Source: Harmonizome dataset DisGeNET Gene-Phenotype Associations
Set type: phenotype
Association: gene-phenotype associations curated from genetic association studies
Measurement: genetic association by data aggregation from genome-wide association and other genetic association studies

Genes (9):
AMY1A, AMY1B, AMY1C, DNTT, HGSNAT, IRS1, LIN28A, REST, SLC6A3

Gene set: Restlessness
Link: https://www.disgenet.org/browser/0/1/0/C3887611
